Organism: Mus musculus
Source: Enrichr library MGI Mammalian Phenotype Level 4 2024
Set type: genes associated with a phenotype
Resource: http://www.informatics.jax.org/

Genes (13):
- Mir31 (microRNA 31)
- Atp7b (ATPase, copper transporting, beta polypeptide)
- ZNF613
- Hoxc6 (homeobox C6)
- Lif (leukemia inhibitory factor)
- Nos2 (nitric oxide synthase 2, inducible)
- Stat5a (signal transducer and activator of transcription 5A)
- Oas2 (2'-5' oligoadenylate synthetase 2)
- Pgr (progesterone receptor)
- Stat5b (signal transducer and activator of transcription 5B)
- Skil (SKI-like proto-oncogene)
- Mrtfa (myocardin related transcription factor A)
- Sprn (shadow of prion protein)

Gene list: Abnormal Mammary Gland Physiology MP:0001881
